# protein-DNA complex assembly

Organism: Mus musculus
Source: Gene Ontology annotations
Aspect: biological process
Evidence codes: IDA direct assay; IEA electronic annotation; ISO sequence orthology

The aggregation, arrangement and bonding together of proteins and DNA molecules to form a protein-DNA complex.

Genes annotated directly (5):
- Hnf1b (HNF1 homeobox B): involved in, ISO
- Hey2 (hairy/enhancer-of-split related with YRPW motif 2): acts upstream of or within, IDA PMID:10692439; IDA (occurs in cardiac muscle cell) PMID:16603706
- Tcf4 (transcription factor 4): involved in, IDA PMID:8978694
- Ep300 (E1A binding protein p300): involved in, ISO
- Pias1 (protein inhibitor of activated STAT 1): involved in, ISO; IEA

Further genes annotated to more specific terms (140):
- Anp32b (acidic nuclear phosphoprotein 32 family member B)
- Asf1a (anti-silencing function 1A histone chaperone)
- Asf1b (anti-silencing function 1B histone chaperone)
- Atrx (ATRX, chromatin remodeler)
- Baz1a (bromodomain adjacent to zinc finger domain 1A)
- Bdp1 (B double prime 1, subunit of RNA polymerase III transcription initiation factor IIIB)
- Brca2 (breast cancer 2, early onset)
- Brd2 (bromodomain containing 2)
- Brf1 (BRF1, RNA polymerase III transcription initiation factor 90 kDa subunit)
- Brf2 (BRF2, RNA polymerase III transcription initiation factor 50kDa subunit)
- Cdc45 (cell division cycle 45)
- Cdt1 (chromatin licensing and DNA replication factor 1)
- Chaf1a (chromatin assembly factor 1, subunit A)
- Chaf1b (chromatin assembly factor 1, subunit B)
- Chrac1 (chromatin accessibility complex 1)
- Daxx (Fas death domain-associated protein)
- Dmc1 (DNA meiotic recombinase 1)
- Dnajc9 (DnaJ heat shock protein family (Hsp40) member C9)
- Donson (downstream neighbor of SON)
- Dr1 (down-regulator of transcription 1)
- Esr1 (estrogen receptor 1 (alpha))
- Gmnn (geminin)
- Grwd1 (glutamate-rich WD repeat containing 1)
- Gtf2a1 (general transcription factor II A, 1)
- Gtf2a2 (general transcription factor II A, 2)
- Gtf2b (general transcription factor IIB)
- Gtf2e1 (general transcription factor II E, polypeptide 1 (alpha subunit))
- Gtf2e2 (general transcription factor II E, polypeptide 2 (beta subunit))
- Gtf2f2 (general transcription factor IIF, polypeptide 2)
- Gtf2h5 (general transcription factor IIH, polypeptide 5)
- H1f0 (H1.0 linker histone)
- H1f1 (H1.1 linker histone, cluster member)
- H1f10 (H1.10 linker histone)
- H1f2 (H1.2 linker histone, cluster member)
- H1f3 (H1.3 linker histone, cluster member)
- H1f4 (H1.4 linker histone, cluster member)
- H1f5 (H1.5 linker histone, cluster member)
- H1f6 (H1.6 linker histone, cluster member)
- H1f8 (H1.8 linker histone)
- H1f9 (H1.9 linker histone)
- H2ab1 (H2A.B variant histone 1)
- H2ab3 (H2A.B variant histone 3)
- H2al2a (H2A histone family member L2A)
- H2bc1 (H2B clustered histone 1)
- H3c1 (H3 clustered histone 1)
- H3c13 (H3 clustered histone 13)
- H3f4 (H3.4 histone, cluster member)
- H4c1 (H4 clustered histone 1)
- Hmbox1 (homeobox containing 1)
- Hp1bp3 (heterochromatin protein 1, binding protein 3)
- Kat6a (K(lysine) acetyltransferase 6A)
- Kat6b (K(lysine) acetyltransferase 6B)
- Macroh2a1 (macroH2A.1 histone)
- Macroh2a2 (macroH2A.2 histone)
- Mcm2 (minichromosome maintenance complex component 2)
- Mcmdc2 (minichromosome maintenance domain containing 2)
- Med1 (mediator complex subunit 1)
- Med10 (mediator complex subunit 10)
- Med11 (mediator complex subunit 11)
- Med14 (mediator complex subunit 14)
- Med15 (mediator complex subunit 15)
- Med16 (mediator complex subunit 16)
- Med17 (mediator complex subunit 17)
- Med18 (mediator complex subunit 18)
- Med19 (mediator complex subunit 19)
- Med20 (mediator complex subunit 20)
- Med21 (mediator complex subunit 21)
- Med22 (mediator complex subunit 22)
- Med23 (mediator complex subunit 23)
- Med24 (mediator complex subunit 24)
- Med25 (mediator complex subunit 25)
- Med26 (mediator complex subunit 26)
- Med27 (mediator complex subunit 27)
- Med28 (mediator complex subunit 28)
- Med29 (mediator complex subunit 29)
- Med30 (mediator complex subunit 30)
- Med31 (mediator complex subunit 31)
- Med4 (mediator complex subunit 4)
- Med6 (mediator complex subunit 6)
- Med7 (mediator complex subunit 7)
- Med8 (mediator complex subunit 8)
- Med9 (mediator complex subunit 9)
- Naa60 (N(alpha)-acetyltransferase 60, NatF catalytic subunit)
- Nap1l1 (nucleosome assembly protein 1-like 1)
- Nap1l2 (nucleosome assembly protein 1-like 2)
- Nap1l3 (nucleosome assembly protein 1-like 3)
- Nap1l4 (nucleosome assembly protein 1-like 4)
- Nap1l5 (nucleosome assembly protein 1-like 5)
- Nasp (nuclear autoantigenic sperm protein (histone-binding))
- Nfkbiz (nuclear factor of kappa light polypeptide gene enhancer in B cells inhibitor, zeta)
- Npm1 (nucleophosmin 1)
- Padi4 (peptidyl arginine deiminase, type IV)
- Pole3 (polymerase (DNA directed), epsilon 3 (p17 subunit))
- Polr1e (polymerase (RNA) I polypeptide E)
- Rad51 (RAD51 recombinase)
- Rad51c (RAD51 paralog C)
- Rad52 (RAD52 homolog, DNA repair protein)
- Rrn3 (RRN3 RNA polymerase I transcription factor homolog (yeast))
- Rsf1 (remodeling and spacing factor 1)
- Sart3 (squamous cell carcinoma antigen recognized by T cells 3)
- Set (SET nuclear proto-oncogene)
- Shprh (SNF2 histone linker PHD RING helicase)
- Smarca2 (SWI/SNF related BAF chromatin remodeling complex subunit ATPase 2)
- Smarca4 (SWI/SNF related, matrix associated, actin dependent regulator of chromatin, subfamily a, member 4)
- Smarca5 (SNF2 related chromatin remodeling ATPase 5)
- Smarcb1 (SWI/SNF related BAF chromatin remodeling complex subunit B1)
- Smyd3 (SET and MYND domain containing 3)
- Sox9 (SRY (sex determining region Y)-box 9)
- Spidr (scaffolding protein involved in DNA repair)
- Spty2d1 (SPT2 chromatin protein domain containing 1)
- Ssrp1 (structure specific recognition protein 1)
- Supt16 (SPT16, facilitates chromatin remodeling subunit)
- Swsap1 (SWIM type zinc finger 7 associated protein 1)
- Taf1 (TATA-box binding protein associated factor 1)
- Taf10 (TATA-box binding protein associated factor 10)
- Taf11 (TATA-box binding protein associated factor 11)
- Taf12 (TATA-box binding protein associated factor 12)
- Taf13 (TATA-box binding protein associated factor 13)
- Taf1b (TATA-box binding protein associated factor, RNA polymerase I, B)
- Taf1c (TATA-box binding protein associated factor, RNA polymerase I, C)
- Taf2 (TATA-box binding protein associated factor 2)
- Taf3 (TATA-box binding protein associated factor 3)
- Taf4 (TATA-box binding protein associated factor 4)
- Taf4b (TATA-box binding protein associated factor 4b)
- Taf5 (TATA-box binding protein associated factor 5)
- Taf6 (TATA-box binding protein associated factor 6)
- Taf6l (TATA-box binding protein associated factor 6 like)
- Taf7 (TATA-box binding protein associated factor 7)
- Taf7l (TATA-box binding protein associated factor 7 like)
- Taf8 (TATA-box binding protein associated factor 8)
- Taf9 (TATA-box binding protein associated factor 9)
- Tbp (TATA box binding protein)
- Tspyl1 (testis-specific protein, Y-encoded-like 1)
- Tspyl2 (TSPY-like 2)
- Tspyl3 (TSPY-like 3)
- Tspyl4 (TSPY-like 4)
- Tspyl5 (testis-specific protein, Y-encoded-like 5)
- Ubtf (upstream binding transcription factor, RNA polymerase I)
- Ubtfl1 (upstream binding transcription factor, RNA polymerase I-like 1)
- Zswim7 (zinc finger SWIM-type containing 7)

Identifier: GO:0065004
Synonyms: DNA-protein complex assembly
Parent terms: is a protein-containing complex assembly; is a protein-DNA complex organization
Child terms with annotated genes: DNA recombinase assembly (9); nucleotide-excision repair, preincision complex assembly (1); nucleosome assembly (63); pre-replicative complex assembly (1); transcription preinitiation complex assembly (63); DNA replication preinitiation complex assembly (4); telomere-telomerase complex assembly (1)
